# M10 matrix metallopeptidases (MMP)

Organism: Homo sapiens
Source: HGNC gene groups

Matrix metalloproteinases (MMPs) are zinc -dependent endopeptidases; other family members are adamalysins, serralysins, and astacins. The MMPs belong to a larger family of proteases known as the metzincin superfamily. Collectively, these enzymes are capable of degrading all kinds of extracellular matrix proteins, but also can process a number of bioactive molecules. They are known to be involved in the cleavage of cell surface receptors, the release of apoptotic ligands (such as the FAS ligand ), and chemokine dispersion), differentiation, angiogenesis, apoptosis, and host defense. They were first described in vertebrates (1962), including humans, but have since been found in invertebrates and plants. They are distinguished from other endopeptidases by their dependence on metal ions as cofactors, their ability to degrade extracellular matrix, and their specific evolutionary DNA sequence. References: PMID:22904159.

Members (24):
- MMP14 (matrix metallopeptidase 14)
- MMP19 (matrix metallopeptidase 19)
- MMP28 (matrix metallopeptidase 28)
- MMP24 (matrix metallopeptidase 24)
- MMP23B (matrix metallopeptidase 23B)
- MMP1 (matrix metallopeptidase 1)
- MMP3 (matrix metallopeptidase 3)
- MMP8 (matrix metallopeptidase 8)
- MMP9 (matrix metallopeptidase 9)
- MMP21 (matrix metallopeptidase 21)
- MMP27 (matrix metallopeptidase 27)
- MMP10 (matrix metallopeptidase 10)
- MMP26 (matrix metallopeptidase 26)
- MMP2 (matrix metallopeptidase 2)
- MMP12 (matrix metallopeptidase 12)
- MMP23A (matrix metallopeptidase 23A (pseudogene))
- MMP13 (matrix metallopeptidase 13)
- MMP7 (matrix metallopeptidase 7)
- MMP25 (matrix metallopeptidase 25)
- MMP15 (matrix metallopeptidase 15)
- MMP16 (matrix metallopeptidase 16)
- MMP11 (matrix metallopeptidase 11)
- MMP17 (matrix metallopeptidase 17)
- MMP20 (matrix metallopeptidase 20)

Identifier: HGNC group 891
Parent terms: subgroup of Metzincin metallopeptidases
